microRNA set: GO0045879 negative regulation of smoothened signaling pathway
Species: Homo sapiens
Database: miEAA, miRWalk GO mature

microRNAs (44):
hsa-let-7e-5p, hsa-miR-100-5p, hsa-miR-103a-3p, hsa-miR-106a-5p, hsa-miR-106b-5p, hsa-miR-10a-5p, hsa-miR-124-3p, hsa-miR-125b-5p, hsa-miR-1301-3p, hsa-miR-130b-3p, hsa-miR-132-3p, hsa-miR-148a-3p, hsa-miR-148b-3p, hsa-miR-149-5p, hsa-miR-15a-5p, hsa-miR-16-5p, hsa-miR-17-5p, hsa-miR-183-5p, hsa-miR-192-5p, hsa-miR-193b-3p, hsa-miR-20a-5p, hsa-miR-21-5p, hsa-miR-212-3p, hsa-miR-215-5p, hsa-miR-22-3p,
hsa-miR-23b-3p, hsa-miR-26a-5p, hsa-miR-26b-5p, hsa-miR-30a-5p, hsa-miR-30e-3p, hsa-miR-320a-3p, hsa-miR-335-5p, hsa-miR-342-5p, hsa-miR-34a-5p, hsa-miR-378a-3p, hsa-miR-378a-5p, hsa-miR-423-5p, hsa-miR-615-3p, hsa-miR-675-5p, hsa-miR-744-5p, hsa-miR-92a-3p, hsa-miR-93-3p, hsa-miR-93-5p, hsa-miR-99a-5p
